Organism: Homo sapiens
Source: Enrichr library PFOCR Pathways 2023
Set type: genes read from a pathway figure of a published paper
Resource: https://pfocr.wikipathways.org/

Genes (9):
- JAK2 (Janus kinase 2)
- LRP5 (LDL receptor related protein 5)
- SMO (smoothened, frizzled class receptor)
- GLI1 (GLI family zinc finger 1)
- NOTCH3 (notch receptor 3)
- LRP6 (LDL receptor related protein 6)
- PTCH1 (patched 1)
- STAT3 (signal transducer and activator of transcription 3)
- PTEN (phosphatase and tensin homolog)

Set: PMC8071330 F3
Study: PMC8071330
